# sexual reproduction

Organism: Macaca mulatta
Source: Gene Ontology annotations
Aspect: biological process
Further genes annotated only to more specific terms: 504
Evidence codes: ISS sequence or structural similarity

A type of reproduction that combines the genetic material of two gametes (such as a sperm or egg cell or fungal spores). The gametes have an haploid genome (with a single set of chromosomes, the product of a meiotic division) and combines with one another to produce a zygote (diploid).

Genes annotated directly (2):
- LEP (leptin): involved in, ISS
- LEPR (leptin receptor): involved in, ISS

Identifier: GO:0019953
Parent terms: is a reproductive process
Child terms with annotated genes: gamete generation (363); mating (1); fertilization (75); meiotic cell cycle (151)
